Structure: ABplappppa
Species: Caenorhabditis elegans
Database: Alliance of Genome Resources curated wild-type expression
Description: Embryonic cell of pedigree ABplappppa, precursor of embryonic large hypodermal syncytium.
Identifier: WBbt:0004671
Parent terms: is a embryonic cell; is a hyp7 precursor cell

Genes expressed here (4):
- baz-2 (Bromodomain adjacent to zinc finger domain protein 2): (Nematoda Life Stage, in situ reporter) PMID:10850666
- ten-1 (EGF-like domain-containing protein;Teneurin-1;Tox-GHH domain-containing protein): (Nematoda Life Stage, in situ reporter) PMID:15936327
- elt-6 (Transcription factor elt-6): (Nematoda Life Stage, in situ reporter) PMID:11532911
- egl-18 (Putative transcription factor egl-18): (Nematoda Life Stage, in situ reporter) PMID:11532911
